Organism: Homo sapiens
Source: DISEASES (Jensen lab), knowledge channel; confidence from 1 to 5

Genes annotated directly: confidence 5, MedlinePlus (9):
- ABCC8 (ATP binding cassette subfamily C member 8)
- GCK (glucokinase)
- GLUD1 (glutamate dehydrogenase 1)
- HADH (hydroxyacyl-CoA dehydrogenase)
- HNF1A (HNF1 homeobox A)
- HNF4A (hepatocyte nuclear factor 4 alpha)
- KCNJ11 (potassium inwardly rectifying channel subfamily J member 11)
- SLC16A1 (solute carrier family 16 member 1)
- UCP2 (uncoupling protein 2)

Term: ICD10:E16
